# Ischemic Attack, Transient

Organism: Homo sapiens
Source: Harmonizome dataset HuGE Navigator Gene-Phenotype Associations
Set type: phenotype
Association: gene-phenotype associations by automated GWAS curation
Measurement: genetic association by text-mining

Genes (34):
KIR2DL3, GCLC, F8, TCF7L2, KIR2DL2, PON2, F7, PDE4D, F5, ITGB3, KIR2DS1, TFPI, CCR5, ITGA2B, MTHFR, LPL, GP1BA, ACE, F13A1, F2, GDF15, CYP2C19, MC4R, IL6, ENPP1,
PON1, FGG, APOE, CD40, KIR2DL1, LTC4S, NOTCH3, CRP, FTO
